lipoyltransferase activity
Homo sapiens, Gene Ontology annotations

Catalysis of the reaction: (R)-lipoyl-5'-AMP + L-lysyl-[lipoyl-carrier protein] = (R)-N6-lipoyl-L-lysyl-[lipoyl-carrier protein] + AMP + 2 H+.

Identifier: GO:0017118
Parent terms: is a acyltransferase activity, transferring groups other than amino-acyl groups
Aspect: molecular function
Evidence codes: IBA biological aspect of ancestor; IEA electronic annotation; ISS sequence or structural similarity

Genes annotated directly (1):
- LIPT1 (lipoyltransferase 1): enables, ISS; IBA; IEA
